Phenotype: increased susceptibility to endotoxin shock
Species: Mus musculus
Database: Mouse Genome Informatics, Mammalian Phenotype annotations of single-gene genotypes
Description: more than the expected early reaction of the microcirculation to endotoxins such as LPS, characterized by movement of fluid and leukocytes from the blood into extravascular tissues and often resulting in death
Identifier: MP:0008735
Synonyms: decreased resistance to endotoxic shock; decreased resistance to endotoxin shock; increased sensitivity to endotoxic shock; increased sensitivity to endotoxin shock; increased susceptibility to endotoxic shock
Parent terms: is a increased acute inflammation

Genes whose perturbation gives this phenotype (79):
- Cd96 (CD96 antigen): Cd96<tm1.1Mjs>/Cd96<tm1.1Mjs> PMID:24658051
- Fos (Fos proto-oncogene, AP-1 transcription factor subunit): Fos<tm3.1Wag>/Fos<tm3.1Wag> PMID:21119595; Fos<tm4.1Wag>/Fos<tm4.1Wag> PMID:21119595; Fos<tm5.1Wag>/Fos<tm5.1Wag> PMID:21119595; 1 more
- Ttc39aos1 (Ttc39a opposite strand RNA 1): Ttc39aos1<tm1Kaf>/Ttc39aos1<tm1Kaf> PMID:27315481
- Marchf2 (membrane associated ring-CH-type finger 2): Marchf2<em1Cnu>/Marchf2<em1Cnu> PMID:32935379
- Rcan1 (regulator of calcineurin 1): Rcan1<tm1Fmc>/Rcan1<tm1Fmc> PMID:19620774
- Trim8 (tripartite motif-containing 8): Trim8<tm1Hbsh>/Trim8<tm1Hbsh> PMID:28747347
- Lepr (leptin receptor): Lepr<db>/Lepr<db> PMID:17023554
- Il6st (interleukin 6 signal transducer): Il6st<tm1Ern>/Il6st<tm1Ern> PMID:21148800
- Ncoa3 (nuclear receptor coactivator 3): Ncoa3<tm1Jxu>/Ncoa3<tm1Jxu> PMID:17349961
- Mst1r (macrophage stimulating 1 receptor (c-met-related tyrosine kinase)): Mst1r<tm1.1Sew>/Mst1r<tm1.1Sew> PMID:11518730
- Treml1 (triggering receptor expressed on myeloid cells-like 1): Treml1<tm1Mcvic>/Treml1<tm1Mcvic> PMID:19436112
- Trem2 (triggering receptor expressed on myeloid cells 2): Trem2<em2Bwef>/Trem2<em2Bwef> PMID:28559417
- Atf2 (activating transcription factor 2): Atf2<tm1Glm>/Atf2<tm1Glm> PMID:11157857
- Tbk1 (TANK-binding kinase 1): Tbk1<tm1.1Lex>/Tbk1<tm1.1Lex> PMID:20651301
- Irak3 (interleukin-1 receptor-associated kinase 3): Irak3<tm1Flv>/Irak3<tm1Flv> PMID:12150927
- Ptgs1 (prostaglandin-endoperoxide synthase 1): Ptgs1<tm1Unc>/Ptgs1<tm1Unc> PMID:11832369
- Lif (leukemia inhibitory factor): Lif<tm1Stw>/Lif<tm1Stw> PMID:15702085
- Hspa12a (heat shock protein family A (Hsp70) member 12A): Hspa12a<tm1.1Zdi>/Hspa12a<tm1.1Zdi> PMID:32332915
- Usp18 (ubiquitin specific peptidase 18): Usp18<ity9>/Usp18<ity9> PMID:20693420
- Tmem106a (transmembrane protein 106A): Tmem106a<em1Cheyy>/Tmem106a<em1Cheyy> PMID:33006758
- Nr4a1 (nuclear receptor subfamily 4, group A, member 1): Nr4a1<tm1Jmi>/Nr4a1<tm1Jmi> PMID:27814941
- Dusp11 (dual specificity phosphatase 11 (RNA/RNP complex 1-interacting)): Dusp11<Gt(BB0198)Wtsi>/Dusp11<Gt(BB0198)Wtsi> PMID:32796023
- Lcn10 (lipocalin 10): Lcn10<tm1.1(KOMP)Vlcg>/Lcn10<tm1.1(KOMP)Vlcg> PMID:37392461
- Tnf (tumor necrosis factor): Tnf<tm1Gkl>/Tnf<tm2Gkl> PMID:10204494
- Bcr (BCR activator of RhoGEF and GTPase): Bcr<tm1Hkp>/Bcr<tm1Hkp> PMID:7889565
- Cmklr1 (chemerin chemokine-like receptor 1): Cmklr1<tm1Dgen>/Cmklr1<tm1Dgen> PMID:19841182
- Rab26 (RAB26, member RAS oncogene family): Rab26<em1Guwa>/Rab26<em1Guwa> PMID:29965781
- Slpi (secretory leukocyte peptidase inhibitor): Slpi<tm1Nkw>/Slpi<tm1Nkw> PMID:12615907
- Procr (protein C receptor, endothelial): Procr<tm1.1Pcl>/Procr<tm1.1Pcl> PMID:26045607
- Mefv (Mediterranean fever): Mefv<tm1Chae>/Mefv<tm1Chae> PMID:12667444
- Gfi1 (growth factor independent 1 transcription repressor): Gfi1<tm1Tmo>/Gfi1<tm1Tmo> PMID:11810106
- C3ar1 (complement component 3a receptor 1): C3ar1<tm1Raw>/C3ar1<tm1Raw> PMID:11067891
- Sectm1a (secreted and transmembrane 1A): Sectm1a<em1Gcfa>/Sectm1a<em1Gcfa> PMID:32170929
- Srxn1 (sulfiredoxin 1 homolog (S. cerevisiae)): Srxn1<tm1Mtol>/Srxn1<tm1Mtol> PMID:21083423
- Arrb2 (arrestin, beta 2): Arrb2<tm1Rjl>/Arrb2<tm1Rjl> PMID:16378096
- Metrnl (meteorin, glial cell differentiation regulator-like): Metrnl<tm1d(KOMP)Wtsi>/Metrnl<tm1d(KOMP)Wtsi> PMID:30464051
- Lgals3bp (lectin, galactoside-binding, soluble, 3 binding protein): Lgals3bp<tm1Megt>/Lgals3bp<tm1Megt> PMID:10077627
- Il10 (interleukin 10): Il10<tm1Cgn>/Il10<tm1Cgn> PMID:16380512; Il10<tm1.1Roer>/Il10<tm1.1Roer> PMID:19620304
- Pias1 (protein inhibitor of activated STAT 1): Pias1<tm1Kes>/Pias1<tm1Kes> PMID:15311277
- Pilra (paired immunoglobin-like type 2 receptor alpha): Pilra<tm1Osb>/Pilra<tm1Osb> PMID:23142774
- Parg (poly (ADP-ribose) glycohydrolase): Parg<tm1Zqw>/Parg<tm1Zqw> PMID:15282315
- Otud1 (OTU domain containing 1): Otud1<em2Gpt>/Otud1<em2Gpt> PMID:32075857
- Nlrc3 (NLR family, CARD domain containing 3): Nlrc3<tm1Bhk>/Nlrc3<tm1Bhk> PMID:22863753
- Serpina1: Serpina1<em#Chmu>/Serpina1<em#Chmu> PMID:29453277
- Thbd (thrombomodulin): Thbd<tm2.1Emc>/Thbd<tm2.1Emc> PMID:12208873; Thbd<tm1Wlr>/Thbd<tm1Wlr> PMID:11557684
- Trafd1 (TRAF type zinc finger domain containing 1): Trafd1<tm1Ayos>/Trafd1<tm1Ayos> PMID:18849341
- Ptgs2 (prostaglandin-endoperoxide synthase 2): Ptgs2<tm1.1Wls>/Ptgs2<tm1.1Wls> PMID:19758985
- Slc37a2 (solute carrier family 37 (glycerol-3-phosphate transporter), member 2): Slc37a2<tm1Dgen>/Slc37a2<tm1Dgen> PMID:32428862
- Tia1 (cytotoxic granule-associated RNA binding protein 1): Tia1<tm1Andp>/Tia1<tm1Andp> PMID:10921895
- Slc2a6 (solute carrier family 2 (facilitated glucose transporter), member 6): Slc2a6<em1Kusu>/Slc2a6<em1Kusu> PMID:30431159
- Mertk (MER proto-oncogene tyrosine kinase): Mertk<tm1Gkm>/Mertk<tm1Gkm> PMID:10092806
- Il1rn (interleukin 1 receptor antagonist): Il1rn<tm1Dih>/Il1rn<+> PMID:8855299; Il1rn<tm1Dih>/Il1rn<tm1Dih> PMID:8855299
- C1qtnf4 (C1q and tumor necrosis factor related protein 4): C1qtnf4<em1Smoc>/C1qtnf4<em1Smoc> PMID:33080044
- Casp12 (caspase 12): Casp12<tm1Dwni>/Casp12<tm1Dwni> PMID:16625199
- Il22 (interleukin 22): Il22<tm1Flv>/Il22<tm1Flv> PMID:17919941; Il22<tm1Flv>/Il22<+> PMID:17919941
- Otc (ornithine transcarbamylase): Otc<spf-ash>/Y PMID:16497529
- Gpr108 (G protein-coupled receptor 108): Gpr108<tm1.1Brs>/Gpr108<tm1.1Brs> PMID:30332431
- U90926 (cDNA sequence U90926): U90926<em1Dnkv>/U90926<em1Dnkv> PMID:36705532
- Kcnj8 (potassium inwardly-rectifying channel, subfamily J, member 8): Kcnj8<mydy>/Kcnj8<mydy> PMID:18026101; Kcnj8<sos>/Kcnj8<sos>
- Hnrnpd (heterogeneous nuclear ribonucleoprotein D): Hnrnpd<tm1Rjsc>/Hnrnpd<tm1Rjsc> PMID:17085481
- Fes (Fes proto-oncogene, tyrosine kinase): Fes<tm2Pag>/Fes<tm2Pag> PMID:11909942
- Lat2 (linker for activation of T cells family, member 2): Lat2<tm3.1Wz>/Lat2<tm3.1Wz> PMID:22308309; Lat2<tm1Wz>/Lat2<tm1Wz> PMID:22308309
- Sigirr (single immunoglobulin and toll-interleukin 1 receptor (TIR) domain): Sigirr<tm1Lix>/Sigirr<tm1Lix> PMID:12925853
- Ash1l (ASH1 like histone lysine methyltransferase): Ash1l<Tn(pb-Act-RFP)1.AF0-180T25Zhu>/Ash1l<Tn(pb-Act-RFP)1.AF0-180T25Zhu> PMID:24012418
- Tnfrsf1a (tumor necrosis factor receptor superfamily, member 1a): Tnfrsf1a<tm2.1Rsie>/Tnfrsf1a<+> PMID:20457915; Tnfrsf1a<tm1Rsie>/Tnfrsf1a<+> PMID:20457915
- Serpina6 (serine (or cysteine) peptidase inhibitor, clade A, member 6): Serpina6<tm1Tew>/Serpina6<tm1Tew> PMID:16980625
- Rhbdd1 (rhomboid domain containing 1): Rhbdd1<tm1.1Mfm>/Rhbdd1<tm1.1Mfm> PMID:38453906
- Mir149 (microRNA 149): Mir149<em1Ydw>/Mir149<em1Ydw> PMID:29029439
- Mir146 (microRNA 146): Mir146<tm1.1Bal>/Mir146<tm1.1Bal> PMID:21555486; Mir146<tm2.1Bal>/Mir146<tm2.1Bal> PMID:21555486
- Nfkbid (nuclear factor of kappa light polypeptide gene enhancer in B cells inhibitor, delta): Nfkbid<tm1Ktak>/Nfkbid<tm1Ktak> PMID:16413922
- Dusp1 (dual specificity phosphatase 1): Dusp1<tm1Lex>/Dusp1<tm1Lex> PMID:16424221; Dusp1<tm1Brv>/Dusp1<tm1Brv> PMID:16380512
- Lep (leptin): Lep<ob>/Lep<ob> PMID:17023554
- Stat3 (signal transducer and activator of transcription 3): Stat3<tm1Desi>/Stat3<tm1Desi> PMID:11853668
- Jund (jun D proto-oncogene, AP-1 transcription factor subunit): Jund<tm1Mya>/Jund<tm1Mya> PMID:11106750
- Lacc1 (laccase domain containing 1): Lacc1<tm1a(KOMP)Wtsi>/Lacc1<tm1a(KOMP)Wtsi> PMID:27478939; Lacc1<em3Arkr>/Lacc1<em3Arkr> PMID:27478939; Lacc1<em4Arkr>/Lacc1<em4Arkr> PMID:27478939
- Nlrx1 (NLR family member X1): Nlrx1<tm1Jpyt>/Nlrx1<tm1Jpyt> PMID:21703540
- Smpdl3b (sphingomyelin phosphodiesterase, acid-like 3B): Smpdl3b<tm1a(EUCOMM)Wtsi>/Smpdl3b<tm1a(EUCOMM)Wtsi> PMID:26095358
- Tnfaip8l2 (tumor necrosis factor, alpha-induced protein 8-like 2): Tnfaip8l2<tm1Yhcn>/Tnfaip8l2<tm1Yhcn> PMID:18455983
- Pcsk1 (proprotein convertase subtilisin/kexin type 1): Pcsk1<tm1Dfs>/Pcsk1<tm1Dfs> PMID:22396549
